microRNA set: CCDC134
Species: Homo sapiens
Database: miEAA, miRTarBase mature

microRNAs (16):
hsa-miR-6512-3p, hsa-miR-500b-3p, hsa-miR-1228-3p, hsa-miR-4778-3p, hsa-miR-1236-3p, hsa-miR-6875-3p, hsa-miR-6720-5p, hsa-miR-4267, hsa-miR-3943, hsa-miR-1306-5p, hsa-miR-6515-3p, hsa-miR-877-3p, hsa-let-7b-5p, hsa-miR-1-3p, hsa-miR-6862-3p, hsa-miR-6749-3p
